PMC5896957-elife-33178-supp3.xls-NMD FU Results By Gene-Symbol STK36
Homo sapiens, Enrichr library Rummagene kinases

Study: PMC5896957
Set type: gene sets mined from supplementary tables of open-access papers
Resource: https://rummagene.com/

Genes (133):
APOBR, AQR, ARHGAP15, ARSB, BUD13, BUD31, CACTIN, CASC3, CDC40, CDIPT, CDK11A, CDK11B, CEBPA, CHGB, CIC, CLMN, CLPSL2, CNTF, CPSF4L, CSPP1, CWC15, CWC22, DCK, DCST1, DDX23,
DDX3X, DDX41, DHDH, DHX15, DHX38, DHX8, EEPD1, EIF3D, EIF4A3, EMC7, FADS2, FKBP8, GALNT16, GNPDA1, GRIP1, HK3, HMOX2, HTR7, ICE1, IL13RA1, INTS3, INTS4, IPO13, ISY1, ISY1-RAB43,
JAGN1, KCNA7, LGALS8, LSM2, MAGOH, MAGOHB, MAOB, MAP6D1, MASP2, MYH15, MYNN, NAV1, NCAPH2, NECTIN2, NINL, NLRX1, NMRAL1, NRAP, NUDT21, OR2A2, PIK3R3, PLRG1, PPP1R15B, PRODH2, PRPF18,
PRPF31, PRPF38A, PRPF6, PSMB3, PSMB7, PSMC3, PSMD4, PUF60, RBM17, RBM22, RBM39, RND3, RNF39, RUVBL2, SAMTOR, SART1, SDE2, SGCA, SH2D6, SLC31A1, SLC47A1, SLC47A2, SLU7, SMG1, SMG5,
SMG6, SMG7, SMU1, SNIP1, SNRNP200, SNRNP70, SNRPA1, SNRPB, SNRPC, SNRPD2, SNRPD3, SNRPE, SNRPF, SNU13, SNW1, SRRM2, SRSF3, STOX1, TCF3, TFIP11, TMEM108, TMEM165, TMEM177, TRO, U2AF1,
U2AF2, ULBP1, ULBP2, ULBP3, UPF1, USP39, USPL1, XAB2
